Organism: Danio rerio
Source: FishEnrichr library GO Biological Process 2018
Set type: genes annotated to a Gene Ontology biological process

Genes (15):
mak, ift74, ift52, lca5, ift88, ift54, dync2li1, ift20, ift70, dync2i2, ift46, ift56, ift81, ift57, dync2h1

Gene list: protein transport along microtubule (GO:0098840)
